Organism: Homo sapiens
Source: TFLink, small- and large-scale evidence (part 5 of 5)

Targets, continued:
ING4, PANK4, SH2D1B, CD37, DRC3, YPEL2, ULBP1, AARS2, MTMR9, ETAA1, MINDY1, NMNAT3, FTMT, HNRNPA0, STX16-NPEPL1, INO80B, ANKHD1-EIF4EBP3, RBM26, TROAP, CFAP221, LTBR, LRRC25, RP9, RBM18, PHC1,
HERPUD2, BZW2, SAMM50, TBC1D9B, P4HTM, CRTAP, EFR3A, PUS7L, TTLL3, ZC3H13, PNKD, HLX, OTOP2, TBCEL, PRKCZ, AGO3, ADAMTS2, RABEP2, PPP1R16A, ZNF677, NR4A3, NECAB2, ATG16L2, DNMT3B, CRYZL1,
PAQR3, MRPL14, BCL9, IGKV2D-26, CNGA1, CXXC4, IGLV3-16, NKX2-3, REL, CENPP, UGCG, ZBTB38, ZNF35, DNASE1L1, MMP16, HABP4, C11orf24, KLC4, USF1, NMNAT1, ZNF581, NNT, TECR, PDE2A, ZNF100,
OR1M1, CD34, XPA, DAD1, ABCF3, SLC19A1, MAP3K9, KIAA0753, C1orf35, ALG11, HOXB3, STOML2, ETV6, DCTN2, MAP6, SGMS1, TMIGD2, GIPC3, DPPA5, MIF, WDR36, CHD7, MLLT3, GIT1, PRPSAP2,
EPHA8, STARD9, LGALS3BP, GDPD1, RUBCNL, TALDO1, METTL4, NCR1, FERMT1, IGDCC4, TSPAN11, RAF1, RPA1, SLC7A10, ACKR3, CLN5, HOXB5, SCAND1, MRPS23, SLC29A1, SLC6A13, UNC45A, RPS9, CTPS2, TAF4,
ZNF660, CHST8, CENPA, SCGN, TMEM140, NCAM2, SLC2A9, FCSK, KLRK1, RGMB, TSR2, SLC15A2, BLOC1S5-TXNDC5, PASK, CD160, SNRPD3, RBL2, SELENOF, U2AF1L4, SH3KBP1, ZNF667, ENDOV, PLCB4, SPR, OST4,
UNC119B, AARSD1, BTG1, ADAM32, DPY19L3, TRIB2, TF, HSD17B2, RAD9B, MXRA8, CRIPTO, CKAP2, HROB, BARX2, UBN2, BIRC6, ADAM7, PTHLH, COL24A1, DNM1, MMUT, RBP7, PRPF38A, DRC7, MTX1,
HSPA6, SPCS3, ZNF267, HIBADH, ARPC1B, ERCC8, CELF3, ATR, LZTS2, THOC1, COL5A2, CCT3, COL1A2, SLC10A7, PDCD11, CCDC174, EIF1, MPZL1, PRPF4, QRFPR, EXT2, PREB, TMEM63A, ACBD3, TPM3,
NIBAN3, ZCWPW1, SLC39A14, HELZ, B3GNT3, AFAP1L1, LIPE, FBXW2, GRM7, EIF1AY, ENAH, ING1, TWNK, RHOA, CORO2B, LTA, CEP89, RFX6, NAA50, GRIFIN, SPACDR, RNF125, PLEKHA6, NPB, FAM76B,
RAX, NAA20, FIRRM, GNA13, PLXNA4, SLC1A4, HYCC1, CACFD1, SEMA5A, SLC12A5, SPECC1, INPP5F, CCDC68, HSPB9, ZBTB24, PHACTR1, RMND5A, ARHGAP42, DGAT2L6, NOLC1, PCDHB6, BMPER, ARHGEF12, PPA1, TRIM56,
ELOVL4, ZC2HC1C, ZNF365, CTIF, ELAVL1, APBB1, COL23A1, COTL1, JRKL, TACC2, RNPEPL1, CNKSR3, PPP3CB, RAVER2, PEX6, FMO4, NDUFS1, FBLN1, RCAN3, MLNR, RFC5, DLX5, ULBP2, SLC38A12, THBS3,
MAGI3, PDZK1IP1, DCAF8, CD3D, HK1, CENPU, PNRC1, TMEM71, WDR4, PGAM1, XKR9, POLQ, BCL2, CPAP, FMC1, MTFP1, DSTYK, ACSM3, CLEC16A, IRGM, H1-2, MOV10, SON, DENND3, CAMK1,
CAMTA1, ULK3, AIP, REN, C22orf15, SELENOH, ANKRD65, TTC36, PNMA8B, NALF1, RHBDL3, ROCK1, LDLRAD3, IGBP1, NAA15, UPK3A, TRIM44, UST, TMEM164, COPS7A, TUBE1, LMBR1, NDUFS5, RIMS1, ZNF354C,
FLCN, PHB1, COMTD1, UHRF1, SEMA7A, IRS2, SLC19A3, SLC44A1, RIOK2, TLCD2, HNRNPA1, CALB2, MMP26, RAD54B, H3-4, PLEC, HSCB, RANGAP1, PLEK2, CNTNAP2, DENND5B, GPR62, TBC1D4, SPICE1, SMAD1,
BIK, RIGI, ERVMER34-1, MORC3, TRIM3, MRPL27, GPR150, BAZ2B, IGHA1, TMEM253, ADAMTSL2, NIN, REC114, NSUN2, AP2M1, ING2, TRIM63, ZFYVE26, CORO1C, PPOX, DUSP23, IL17RA, WSCD2, FAM174A, SULF1,
CCDC74A, LIMD2, AIFM2, COX8A, RPGRIP1L, IFITM1, MAGEC2, ASIC3, NUDT4B, MOV10L1, PLAG1, GCGR, CHST7, RSBN1L, FASTKD1, H2AC4, HDHD2, PAK6, ZNF423, GPR156, SEMA4F, TIMM23B, GNG8, BTK, CPQ,
BAG4, DNASE2, AKIRIN2, AUP1, HBS1L, KIAA0040, MAPKBP1, IPPK, IMMT, TMEM117, CCDC63, MANBAL, NASP, CLCN1, LAD1, MS4A3, PDF, PURB, XRCC3, ALDH1B1, NUDT6, EIF2AK2, EGF, IL12A, TOP2B,
BYSL, PLSCR1, MKLN1, UBA2, SUMO3, NPPA, PSMD5, CDC42SE2, MOGAT3, CSTF2, CHRM1, FBXO28, THOC5, C22orf39, SSPOP, P2RX6, EPO, RSL24D1, SYNJ2BP, ZKSCAN2, ENPP4, AXL, TRAV2, UBA5, EDA,
MBTPS2, LCTL, PGPEP1L, CEP170B, MSLNL, CHD9, ATP8B4, SARS1, SDHA, HMGA2, PSMB6, ZNF148, ASTL, ASB2, PENK, INMT, HAS1, LKAAEAR1, KCNH4, PTRH2, NSMCE1, SETD2, DHX9, KIF1B, SP4,
SPAG7, RPL29, PRKCD, DNAAF8, CCL17, PLK2, NDUFS3, SNX17, SNX9, GPC5, MICOS10, SPATA12, LGI3, SH2D2A, TKT, TSPAN10, FASTK, THG1L, KARS1, TNFSF13, CDH17, IL1RAP, PEX16, TAFAZZIN, USP6NL,
NFKBIE, PRPF6, TRMT9B, NR1D1, EEF1AKMT2, SIPA1L1, CIB1, SF3B5, CD93, OXNAD1, DGCR2, OGFOD1, DDN, ATP10B, ABI3BP, HSPD1, INHBE, SCNN1G, RIMBP2, SEMA3E, FBN3, ZNF225, BEST3, HACD2, SLC2A1,
ZNFX1, STK31, ANGPTL1, FBXW5, TRAF6, RPL17, IRF4, GRID2IP, SECTM1, VMA12, PLD1, ARHGAP10, KRT15, S1PR5, SEM1, RALY, ARL4D, CDC23, CCDC120, SLC39A4, CFAP300, TTC13, HACL1, ICAM4, UFD1,
AGPAT3, TRBJ2-5, EML5, S100A1, PNO1, GRPR, SNX11, TEK, GGH, OR14A16, LIPC, GBP3, TBCA, DDIT4, ARID5A, ZNF555, FRS2, ESD, CXXC5, CHSY3, TMEM185B, MMP9, CATSPERT, LASP1NB, KDF1,
ZBTB2, EFCAB11, BCDIN3D, LRIG3, LAMC3, MB21D2, ATP5IF1, PGM2L1, SPRY3, DDX19B, KEL, RBM33, TIPE2, MGAT5, CTDNEP1, ZNF684, GPRIN1, ECH1, ETV5, ITGA2, SNTG2, MYPOP, WDCP, IGHE, SMUG1,
GSDME, TGFB3, NEIL3, CCL25, STK38, KCNK7, ASL, CDC50B, SNAI2, TM9SF2, TRABD, ZNF789, IRF2, PSMB1, SLC35A4, ADAM22, FASN, TRIM34, GALNT2, CDC40, NTRK2, ZNF107, CNNM2, ARHGAP40, IFT27,
BCORL1, EPN2, ZNF844, SLC30A7, TRAPPC8, AKR7L, RFC2, LRAT, SYNJ2BP-COX16, TMEM238, PREP, FAT3, CCN5, VASN, RNF144B, XRCC2, AJUBA, TRAJ18, MPI, HSF2BP, ZNF70, SLC17A9, CAPN2, CDK14, MCTP1,
HEBP2, MAPKAPK2, RNF217, CCDC90B, FAM171B, TRIM46, E2F2, ELOVL6, C1GALT1C1L, COX15, ATRIP, ELOVL2, SELENON, IGSF3, BIRC5, PIM2, NHEJ1, NXF3, TNRC18, BPIFB2, C2orf42, POLE4, MAP2, C22orf31, RAB11FIP3,
DIP2C-AS1, SMIM8, KLK12, TUBG2, LGR5, LYRM4, TIAL1, DIPK1B, TRPA1, SF3B6, TCP10L, SNX19, RHPN2, PRAP1, RTF1, EN2, TRIM35, ENTPD4, ADIRF, GPATCH4, FOXM1, ZBTB34, MXRA7, RTKN, USP20,
ZNF511-PRAP1, FAM168B, SMYD2, C16orf46, KCNJ11, ARID3A, POLD3, NCK2, ADAMTSL4, BCAS1, TAFA4, URB1, MTHFD1L, FLNC, EEF1AKMT4, RRN3, UHRF2, SMARCD1, PDPK1, C3orf62, PCDHB9, ETFRF1, NWD1, VPS37C, PSRC1,
MVB12A, PDE3A, BORA, BATF2, CCNJL, CLIC1, USP47, COL7A1, MTUS2, HCK, ACTB, IGLL1, TMEM242, CASP7, PPP1R2B, DPYS, DLGAP2, RIPK4, CTTNBP2NL, VRK2, HLA-DQA1, UQCRH, GADD45G, UBL4A, MYO5B,
TLR4, PAOX, CNPY2, NUDT3, GPATCH8, ATIC, PTGDR, TMEM156, PRNT, MYCL, CLECL1, CLDN3, CIBAR1, MED13L, RNF24, EFHD1, RHOV, ZDHHC16, FBLIM1, DPH6, EXOC6, CD81, CXCL6, NDUFAF6, FES,
MFSD11, SLC26A2, SSR3, EIF2B2, C1orf167, WDR33, ADM5, ITGA1, GNAS, CLIP2, IFIT5, MFSD2A, ANAPC16, FBN2, LMO1, HARS1, BNIP5, GPR174, MOSMO, SYMPK, APCDD1, PPME1, CCDC144NL, SNX32, MAP2K5,
SPRY4, AGGF1, MBD1, P2RY6, PIERCE1, VANGL1, EYA2, NRARP, WNT6, GNAO1, TXNL4B, PICK1, PLEKHG5, EIF3L, NRF1, ZNF439, PLEKHO1, MRPL30, SPON1, MTR, AP2S1, CTNNAL1, WDR59, ADCK2, GOT1,
ZNF783, NSMF, TPD52L3, UGGT2, LSG1, LPCAT2, OR51D1, ETV4, CEP97, NPY5R, DCAF1, OGFRL1, NFASC, COXFA4, DEPDC4, PDXK, ZBTB10, MRNIP, ZNF44, BIN3, CAP1, COP1, KDM2B, GEMIN7, STK17A,
CLCF1, FOXO4, GATA5, RBM42, G6PC3, FAF1, RPL23, RNF5, STEEP1, NSRP1, NUDT9, NDUFB4, BSG, ROR2, COL19A1, EVI2B, CDH2, TRAJ23, BRME1, PPARD, CHI3L2, ZNF573, TMC5, TMEM221, SLC27A3,
ABCC2, HNRNPDL, ZNF277, DPEP1, SLC39A7, TK2, SEPTIN9, PSMC4, MTRES1, LARGE1, MROH5, PHLDA2, TIMMDC1, BMP8B, CDK5RAP2, SIRT7, DUSP1, SAXO6, ART4, AZGP1, GOLGA7B, P2RX1, HAPSTR1, RANGRF, SNX13,
SLC33A1, AKAP19, KCNJ3, OAS1, GGN, UBE2T, DPM1, ITIH5, CWC25, TC2N, MPL, DSC2, ZNF891, BEX4, AMH, C9orf40, PHF20L1, IL33R, TMEM184A, PPT2, PCID2, MRPL22, PEX5L, SPIN2A, MAP2K4,
ZNF823, CPEB1, UTP11, SCN8A, MAP3K6, TEX19, GLT8D1, ARL15, SOCS6, SEC14L1, MREG, ANAPC7, DDX56, MFAP2, KIF26B, ELOVL7, TMEM135, C19orf38, ARID2, TST, KCTD14, HTATSF1, CHERP, HSD17B4, PRPF40A,
IL18BP, SLC45A3, ALDH7A1, GALNT6, ACSL1, SPDYA, CHIT1, DGKI, DYDC2, BARHL1, NAALADL1, TMED9, THYN1, ZDHHC5, GALNS, AIRE, VPS9D1, STAP1, IDS, TENT5D, SV2B, TUBGCP2, ATPAF2, CD300A, COL26A1,
PLA2G4B, SLC9C2, PARP12, COBLL1, CLDN19, LRRC32, ADO, PITX2, CHMP5, SLC71A1, DCUN1D2, ZNF738, TUBGCP6, ITGAD, LINC03040, OIT3, CTNNBIP1, GPHRA, TBC1D22A, EOGT, DNMBP, SLC25A23, PIK3CG, ATAD3A, BMAL1,
PLIN5, BRAT1, SPATA13, VGF, PRDX1, PPP1R2, PLCD4, TBK1, SDCBP, PHF13, PSMB3, TMEM275, PLCXD1, CACUL1, STX2, ARFRP1, THPO, YAF2, NCOR2, ZC3H3, OTUD4, DCP1B, ZNF670-ZNF695, PIGW, BHLHE40,
MRM3, NRG3, HSD17B6, RPL3, SNCB, BCL11B, FAAH, FGD1, RFWD3, SLC6A8, TEDC2, DPCD, MGAT4A, SOX2, ZNF214, SLC10A3, CES2, LRRC9, GTF2E1, NTN3, AGL, SPATA20, STK38L, C1orf87, CTSC,
SLC5A3, GML, HECTD4, C20orf144, CD109, RTCB, GPX8, ZNF337, TNFRSF12A, GPATCH2L, KDM5C, IDH3B, TMTC4, GOLGA8B, TNK1, GMPR2, RPL9, ATF7IP, CDKN2B, KBTBD11, ASTN1, DNAI4, SIL1, EIF2S2, DLK2,
SNAPC3, ABCA7, SLC25A17, ARMC12, MARCHF2, ZIC1, SSTR3, TSPAN5, CPXM1, FBL, ARHGAP30, MRPS33, PACSIN2, MAP1B, KRTAP2-3, NDST3, LRRC8A, RABL6, H2BC3, RESF1, ASAP3, STAT2, PCDH1, PON2, GSTZ1,
APOL2, CERS2, LOX, AKR1E2, C6orf132, CCT6B, FGF2, LAMA5, ZBTB44, ANKRD42, EXTL2, OXER1, TOP3A, ZGPAT, ALKBH3, VAX1, ZNF256, CCHCR1, PHOX2B, RPL39L, LPCAT1, SYN1, SPHK1, EXPH5, FAM90A1,
TLR3, F10, BRCA1, RNF13, ARMC2, MON1A, HS3ST3B1, NETO1, TNFRSF8, MEOX2, CLDN9, BTBD6, CDHR3, ZNF527, ASIC4, R3HDM1, SPC24, TPRN, PARP8, KANTR, NKRF, CD209, CYP26A1, BHLHE41, PCDH10,
EWSR1, CCDC32, MT-CO1, TBX6, CDH22, GGT7, CDH15, SLC25A38, JTB, MTARC2, NOG, HERC1, STK17B, CLP1, NDUFA5, PSMD9, SWAP70, CCDC28A, GCAT, CIB4, CHPF, FUT8, SCRT1, ACTR10, LSS,
ABLIM1, PATL2, ZC3HC1, ADGRG6, LARP4B, KPNA5, TMEM200A, SETD1A, GP6, NXPE3, LCN12, CCNG2, RTEL1-TNFRSF6B, ALMS1, DPP6, SYT13, RNF115, USO1, MISP, NPIPB2, ATP2B4, PGGHG, CEP76, ADCY5, GAB1,
CLCA1, CCNC, CDH7, URI1, ALKBH2, FGD6, RIIAD1, RNF31, ADAM10, CGB1, TMEM147, PLK1, SERPINF1, CDCA7, SHPK, RBIS, EEIG1, MTNR1A, ZNF75A, TMED1, GSG1L, SHLD3, ZDHHC11B, SH3RF1, HENMT1,
ENDOU, MAPT, HAND1, RPL7L1, SLC9D1, SMARCB1, TSPAN7, ZNF615, DOK6, MEAF6, DDX27, TMEM74B, PPP1R3B, DIS3L, SLC38A1, DHODH, TMEM235, DMC1, ATXN7L3B, CDK5RAP3, MADCAM1, INAFM1, CRELD1, PRIM1, ETS2,
PFKM, PTGER2, CDNF, TRGV5, DYRK3, RAD18, SLC36A1, MBIP, WDR75, RTL10, TBX5, NKX6-3, RUNDC1, DLG2, NFIC, MRPL37, HPS1, ISX, CELF5, SPACA9, VASP, PLA2G4A, TLDC2, CLMP, DOCK4,
FATE1, MUS81, CYP2C18, LRRC57, QTGAL, DOCK6, ZNF93, RNASE7, FASTKD2, KIZ, B3GALT4, ATOH1, SPINK2, SBNO2, CFAP263, URGCP, ZNF85, NKD2, PTPN5, ADGRE3, CCN2, SULT1A1, SAP30BP, LZTS1, SCAMP5,
ZNF670, CEP57, DONSON, PIN1, CDC34, STX11, RAB31, MTCH2, TTC6, PPP1R16B, NCBP2AS2, LIPH, TOX4, MRPS31, AMPD2, TRAF3IP3, EIF2S1, ZDHHC6, ADRA1A, MPZL3, HNRNPC, GJC3, GPER1, CYP39A1, CD74,
EHHADH, ERCC6L, GDAP1, ACOT6, KPNA2, RABEPK, COL12A1, IRX5, PPM1J, NPC1L1, CIMAP1C, AUNIP, DRC5, SYNC, RNH1, MOGS, GNPAT, BECN2, NPM1, ZFAND3, SLC4A5, EIF4H, GSE1, HFE, SCN9A,
GATAD2B, POT1, YBX2, NME2, KALRN, TMC4, COXFA4L3, MIP, ZMYND8, ADM2, PLXNB2, ZNF112, ALS2CL, NRAS, PPM1G, PPP2R1B, DBT, RAB6A, TMEM273, LRIG1, ANO8, TICAM1, TET1, RBFOX1, RAB27A,
FBXL13, NTMT1, TXNRD1, ESRRG, LCK, PLPPR3, NCS1, SKAP1, DUS3L, DCTN6, HSH2D, TREML1, DNER, SUPT5H, GYG2, STPG1, EFNA3, KMO, DCAF13, CPEB2, C12orf76, NUP153, BLOC1S4, GSTM3, HYCC2,
FMR1, GABARAPL2, TBL1Y, MRPL2, KCNK10, FEM1A, MALSU1, C15orf62, SEC31A, ZNF749, SP140L, EAF2, C5orf47, SAMD14, YJU2B, SENP5, FGFR3, NT5C3B, SEC61A2, RGL1, SH2B3, FAM86C1P, ERC2, MAP3K14, EPOP,
UBAC1, GFUS, FSTL3, TMPRSS13, CMTM2, TASP1, LATS2, XBP1, MRPL13, ELMOD1, RASA2, CSF2, ZKSCAN5, GLI2, CBR4, ITPR2, ALG1L2, MARCHF8, AURKB, TWF2, TNRC6A, S100Z, ZNF226, FIGNL1, LLGL2,
KLHL7, FAM171A2, KIF4A, MBD3, RFESD, PLAGL2, DDX28, NDST1, PTDSS2, RNF113A, S1PR2, BNC1, SMAD4, KAT6A, ACCS, RAE1, CEP350, FREM3, CALR3, KIT, ARLN, RBMS3, UBL3, NALF2, POGLUT2,
ARHGEF11, ADNP2, SPCS2, ADGRB3, SKIC3, HS6ST1, CHIC2, TRAJ52, FADD, BLTP3B, CASP6, AVL9, RPL27, NAGLU, FBXO46, FBRSL1, SPRED1, ST3GAL5, ARHGAP5, PFKFB4, COIL, MT2A, WDR6, HSD17B8, DGKE,
GOSR2, RASL10B, ENKUR, EIF4EBP1, GDF5, INAFM2, SIRPA, SLC17A3, AGO2, CDK4, SOAT2, POM121, SPATS2, FGL2, UBXN2A, SPMIP1, SCRT2, ARHGEF33, MUC3A, HAUS4, TMCO1, TDRD1, FAM107A, ALS2, CCDC125,
VSX1, ZFYVE1, RAB6C, U2SURP, NVL, CD55, BIN1, UBE2L3, HSP90AB1, ZNF638, TADA2B, FUS, NAA40, BNIP2, GRM3, AXIN1, FGF1, HEXB, FUT6, PRP4K, SSRP1, FAM3A, UBXN2B, DISP3, EEF1AKMT3,
CHD1, TMEM70, IGF1, GJB1, COPG1, TRAPPC2B, FAM218A, FBXO48, CDK5R2, TAF11, SYT5, DYNAP, RTRAF, VWA3B, CHCHD1, TMEM232, SORCS3, CDC25B, ZBED8, ALKBH5, BDH2, PTGFRN, DNAJC5, GSTO1, SVOPL,
LRP1B, PRC1, KIAA1614, CACNA2D4, ARHGDIA, DNAH2, AIRIM, TNC, RBBP8NL, AMIGO3, GDPD5, ZNF358, BCL2A1, RFC4, SEC24D, SCRN1, FBXO39, LOXL2, PMS1, ZSWIM2, IL21R, RNF103, LMNB2, HOMER2, IP6K1,
AGBL2, GPR37, NRN1L, NFU1, DDR1, PDZD2, STN1, AP5Z1, ZNF862, GALK2, CAMP, SUMO1, RBM6, COX7A2, GAS2, NRM, RHBDD2, TCTN1, CCDC110, CBY1, ABCA5, ASZ1, API5, TRMT5, LIPG,
BRINP3, CHD3, ORC3, TSPAN19, SH2D3C, TMEM105, KIF18B, CCZ1B, NEDD1, RPS10, CMBL, CCSER2, ZNF343, ARHGEF7, RPS26, GRIK4, ANKRD27, CRYBA2, SPAG5, PLAAT5, IL17REL, MAD2L1BP, AXDND1, RBAK, KIF2A,
IL5RA, FAM168A, DECR1, FXN, PYGM, MYBPC1, SUPT7L, APLP1, DNMT3L, SHISA8, SDAD1, CHRNA7, ASRGL1, METTL25B, BSX, PCDH17, MTMR2, AKAP5, CACNG7, GGA1, FBH1, MYO5A, TPRA1, KLHDC8B, VENTX,
NOS1AP, ZBTB37, PHF23, NKD1, TOPBP1, ZNF383, CNP, KLHDC9, AMPD3, ABHD10, PSEN2, GPR85, AP5B1, PRRG4, CFTR, ZNF791, STK36, FADS1, ZNF195, CNTN5, GOLM2, ZNF345, ZMAT3, PPP3R1, CDPF1,
MMP14, BABAM2, COL3A1, CENPF, TTC39B, CENPC, PLXNA3, OR52M1, BTBD17, RASGEF1C, AKAP10, AGPAT4, CLEC12A, NRG4, CDHR5, PHETA2, NRIP1, CHSY1, RBM17, MAPK7, SH2D4B, TMEM259, ZCCHC24, ASCC1, PCBP2,
BMP7, SLMAP, VLDLR, EIF4G1, MAS1, SENP6, SHANK3, ALDH3B1, PCDHGA12, PLG, RO60, SCAF4, PKIG, NDUFA7, JAML, INTS12, CD300C, DNAJC4, PRKAR1A, TFAP4, EPM2AIP1, CTSS, OPA3, KSR2, LRIF1,
NAXD, SP7, HSF1, TUNAR, STRAP, TP53I13, ASAP1, SERPINA5, ZNF519, RAB39B, MT-ND4L, FCHSD2, CHLSN, NTSR2, RP1, ALG14, COMMD6, RYR3, C1orf122, SH3BP2, NDN, PIP4P1, EBI3, DHH, AP1G2,
MICALL2, NDUFA10, PARP14, TRAJ22, P2RX4, SLX9, ITGA11, SLC17A1, B3GLCT, IGFBP5, MYH14, CDK2AP2, GMPS, PIGS, CD47, MIS12, ZSWIM6, DOCK10, CALD1, ZBBX, ROM1, ATL3, RPAP3, GPSM2, PDGFRB,
SMC6, C5orf22, BTAF1, CD83, ABCB4, C5orf52, CNNM1, EML1, TENT4B, SPDYC, NUP160, ATP5MF-PTCD1, BDNF, FAM177A1, CAMK4, MTCL1, ARL14EP, MPND, KRTAP10-2, ITIH1, ZNF202, RIOK3, NUDT17, MED13, AKR1B10,
SOCS7, ECD, BAHD1, PTP4A3, KIAA1586, GAS1, POLRMT, ZNF595, FAAP100, ADORA2B, TMEM40, VRK1, EIF3J, SLC51A, CEP44, ZMYM4, CAB39L, ACOT11, ARHGAP6, ZNF536, PKD1, LIME1, CLEC7A, CTRL, AHSG,
ZNF853, WASHC2A, ANKRD13C-DT, DLX6, DYSF, IDI1, TSEN2, NOCT, C6orf89, ACYP2, UNC5C, COX5B, SESTD1, ITGB7, JAK1, RTEL1, SEC23B, RIPPLY2, FXYD3, C3orf80, TRAJ49, NUP188, ALDH3B2, SLC12A9, SPG11,
HLTF, MTMR8, BAMBI, ZNF300, CCDC138, OVGP1, ZNF620, PLGRKT, RUFY4, ITPKB, ARF5, MICAL3, PPIE, MFAP4, TSLIG1, ILK, LINC02898, PRR15, AASDH, RNF215, GLRA2, WARS2, SRR, PGAP4, DNAJC7,
PPP1R37, LPAR2, ADGRE1, ARRDC1, BRF1, KRTAP5-5, ASH1L, SERP2, CCDC170, TBR1, DDX31, MNT, CDH23, CABLES2, FAM180B, FAM161A, RTN4RL1, CPE, ZBTB41, MANBA, ATXN2, SLC17A7, FZD4, TMPRSS11F, MYOZ3,
ULK2, TMEM42, GFI1B, AP3D1, PCBD2, ZSWIM9, YIF1A, TMEM163, SAXO4, RAD23A, MRTFA, ZNF837, PCGF3, HGS, ASPH, LEPR, XRN2, HIGD1A, TOLLIP, MEIOSIN, EMB, HECW2, DLX4, WDR19, TMEM39A,
CIAO1, THBD, WDR26, TMF1, MRGBP, SS18L1, ADSS1, EDEM2, ANO9, IRF5, EPB41, ERRFI1, NPTX1, GATA3, DEK, CEP55, UBQLN2, LZTFL1, RIMKLB, FRZB, GSPT1, PTPRN2, QRICH2, SERINC1, CLNS1A,
CHEK1, MLH1, CHI3L1, LNPEP, PCDHGB1, PIGL, IVD, SLC43A3, HAT1, PLXNA2, CDKL5, TRPV5, MT1X, SEMA4A, PAPPA, NLRP7, ITGA2B, MMP11, GAS6, PIWIL4, SNAP23, CCDC85A, TMEM184C, HPS4, YES1,
STEAP4, RPL36AL, ANKUB1, ZC3H11A, NRDE2, HSD3B7, MFN2, KLHL40, DOC2A, NFKBIZ, STIP1, ADAMTS13, BRCA2, ANAPC11, ANG, SUZ12, UTP23, CR1L, C1orf210, XPO6, SELENOT, TMEM63C, ZACN, EFEMP2, ITSN2,
MCEE, GARRE1, CHAC1, PRKACB, ZNF213, REXO4, GRHL1, RAPGEF1, CYB5R4, KIAA1671, BLZF1, C11orf52, DSG3, PTGER3, SEPHS1, DIRAS2, PEDS1-UBE2V1, RECK, PRCP, ATF3, SUPT16H, TXN, KLHDC1, PIH1D1, LY6L,
SCEL, CWH43, CACNB1, SLC27A4, DCAF6, USHBP1, EP300, GIMAP2, MAP3K11, ZBTB21, CREB1, LTV1, IRX2, IGFL2, STAT3, PCMT1, PDCD6, TMEM191C, PDLIM5, SACK1G, SNAI3, BDH1, RPL35, YTHDC2, CMYA5,
RARA, H2AJ, C10orf53, VSIG10L2, MYBL2, PHYHIP, ZNF597, ZDHHC11, VWC2, EXOC3L4, FXR2, SPRY1, TMEM231, XPNPEP3, RNF145, NCBP2, PLEKHA1, GTF2IRD2, KIFC3, UBAP2L, NECTIN3, COL27A1, KCNH3, BEAN1, ZNF503,
MIR9-1HG, SLC6A14, IDH3A, TDP2, OR6N1, PIGK, ITPRIPL1, TRIM8, LETM1, GLE1, NKX1-1, TRA2A, BCL2L13, ATP13A3, CAND2, ILF2, SERPINH1, GALNT4, ALDH1A2, PKD2, MAGI2, SOX18, TIMM17A, EXOC3, DERL2,
LRP3, CRYM, SMARCA2, C1RL, ST3GAL3, PTGES2, UCHL5, TMEM37, ZNF587, RANBP17, WDR12, OSM, PECAM1, SCAMP3, ANKDD1B, RAG2, CTSB, DHRS7B, LARP4, CHRM3, MRPS35, PITPNC1, TNIP1, KRT5, PRDM6,
MAPK1IP1L, AP3M2, MRPL49, DKK2, PECR, ZNF45, LRRC37B, IQGAP2, LRRIQ1, RAB4A, ACSL4, S100A2, XPNPEP1, MPV17L, GXYLT2, TMEM87B, TSACC, CDCA8, PEMT, PRRC2A, SDS, TATDN2, ZNF268, PCNA, SMIM43,
OSBPL10, ABHD14A, INTS1, ELK4, FANCD2OS, AQR, C1orf52, SEPTIN10, FAM181B, SSUH2, ASB4, MACROD1, GVQW3, CNOT10, TPH2, PPM1D, SAXO2, AQP1, SEC24C, VEZT, GNPTG, PTPN6, COLEC12, GPHRB, BICD2,
RCL1, ATAD2, SFSWAP, PEA15, SPTBN1, ARID4B, FN3KRP, MAPK4, VAMP2, GATD3, STAC2, NPFFR1, IPO7, TMEM161B, CHAF1B, NID1, TBC1D8B, HIKESHI, MTX3, NEDD8-MDP1, GDPGP1, TMEM132B, POLI, TDRD3, SLC35D4,
MRE11, MTMR6, GASK1A, TLCD3A, ACSL6, ECI2, SACK1F, AHCYL1, MRPS18B, DCAF4, CLDND1, SMIM10L1, WBP11, RPS3A, KANSL1, RIPOR2, SLC22A24, MEMO1, POU4F2, VPS37B, USP45, L3MBTL2, DPH2, PNPLA7, NKAIN2,
MSRB3, ETFB, DSEL, XRCC1, GOLGA8A, MKI67, AANAT, SRPK3, GMCL1, ZBED6, SP140, CYB5R1, SV2A, ZNF490, PRR23C, IGHV1-24, LGR6, DNAJB6, UBAP1, EEF1A1, TMEM260, WNK2, BACH2, PPP5C, CASTOR1,
PSMC3IP, RNF123, WDR3, BORCS8, H1-10, FHL2, DUSP5, SLC67A1-AS, SH3GL1, XPO5, CNST, NFXL1, CERS6, MEGF11, COPS4, RPP30, RRP36, LACC1, HYOU1, ASPSCR1, DDO, FXYD5, SCNN1D, CRAMP1, H2BC17,
NICOL1, CPEB3, ATP8B2, POP7, ZBTB6, TWF1, FAM114A1, PTPN4, PML, SEC22B, EGR2, TTPAL, GUCA2A, MORN4, MEF2B, WDR46, TBX21, TRAC, IER3, CCDC126, JMJD8, TCERG1, ZNF614, TMX1, PTK2B,
PAN3, TXNRD3, TDG, MPG, ANKDD1A, LRPAP1, PTCD3, MEA1, EIF3K, PPP2R5A, SIN3A, HDAC2, ASS1, EI24, RNF175, MYCN, ITPA, AR, BCAT1, CACNA1H, PHF8, SNX5, FAM111B, EXOC3L1, UBE2Q2,
PKD1L2, ELOF1, PMF1, ARMC8, FER1L6, ARHGAP17, REPS1, NDUFAF1, A2ML1, RNF167, NUFIP2, GPAT3, RTL5, ATP6V0E1, NIM1K, SNX10, KRT18, GALM, POLR1A, FPGS, EAF1, TPK1, CRHR1, LYLDT1, CEP15,
FAM216A, MAIP1, EPPIN, IRAG2, IGFBP4, YIPF5, SIVA1, NTRK1, FHL5, RARRES1, TMA7, LRRC8D, CHCHD2, EIF5A2, PELI3, IL2RB, AGMAT, RACK1, AGFG2, PREPL, TAL1, RSAD1, HOXC5, NUCB2, UBE2M,
EVI5L, MDS2, UBQLN4, KLHL9, HTATIP2, S100A4, CRYZ, EPN3, WASHC3, XYLB, PRIM2, EXOC8, NDUFV3, CWC15, ZNF484, CCDC159, TADA1, LYN, BCL7A, EIF3G, NMUR1, IKBKB, ATP6V0D1, PCOLCE2, ERO1B,
COQ8B, BTN2A1, XDH, ZNF608, RYK, SGSM1, SERGEF, IGHJ6, ARHGAP19, FLAD1, KHNYN, CHST10, ALPK1, CADM4, F2R, FBXO3, TIMM8B, WIPF2, GALNT8, NMRAL1, CRACD, PLA2R1, APOD, RSL1D1, CD200,
CD48, ARL3, CLDN11, FBLN5, NAAA, TCEA1, ZNF500, APLF, B4GALT2, IGSF22, CDCA2, PRR4, GSTK1, COA1, RAB21, RAB43, OSGIN1, MTMR7, RBPJ, GOLGA3, RRP15, LRRC75B, WNT4, STYX, RPS18,
ZFP36, CEP83, SRARP, PRPH, MAPK8IP2, NFYA, RDX, RAD21L1, POU2AF2, CLK3, SCFD2, UPB1, MLF2, SP6, SNAPIN, ACTR2, RBL1, CD276, ZFAND1, DPF1, CHRNB2, SNAPC2, RIBC1, PNP, HDAC9,
LAPTM5, THUMPD3, RSPRY1, TMEM185A, BTBD7, CCDC33, GPR183, GPR173, YEATS4, TMEM80, DHRS2, DIDO1, ZNF420, TPM2, PDLIM7, SLC6A20, ATP8A2, CYFIP2, SLC22A5, RPAP2, CLSTN1, SRSF5, DDX42, PITPNM3, INO80B-WBP1,
KHSRP, PCGF5, PTPRB, ATXN3, PCK1, LBH, CD82, CACNA2D2, ZNF222, CMSS1, UPK3B, FSCN1, CFAP74, ZNF382, FUT1, OTUD7A, GUCY1B1, ABCF1, MT-ND3, NEFH, PRSS36, NSMCE4A, SH3PXD2B, KHDC1, ESPNL,
ZBTB45, PHLDB1, FEN1, SLC48A1, TMEM138, F12, FBXL9P, PAK1IP1, USP35, RDH11, POU4F3, RBMXL2, COX18, DNAAF9, LUC7L, EML2, CATSPERE, RBP1, ASPNAT, ERVFRD-1, SAMD4A, GNGT2, S100P, HSPBP1, GAB3,
ZNF362, AFG2A, ZNF302, CRISPLD1, NAP1L6P, CD33, SLC4A10, RANBP3, DRD5, CTNNA1, ZSWIM3, UGGT1, COL6A2, LRRC72, N4BP2L2, CPLX1, SRFBP1, ADGRG7, FNBP4, TMEM54, CHRAC1, MBOAT7, AGA, ATRX, EIF4A2,
TMEM175, ZNF197, IFITM3, ZNF625-ZNF20, MNMIP1, TTLL11, DYNC1H1, TLCD4-RWDD3, EFCAB8, GNA15, CPLX4, ISCA2, MAP1A, CDC27, HES2, RALGPS1, TMEM63B, AGTRAP, KIF13A, FBXL8, PRKAR2B, CNOT3, GPX1, SYCP2, TAMM41,
ARSD, SLC7A7, WFDC3, ARL5C, DOC2B, ZNF865, SOX10, NTHL1, PPP3CA, GOLGB1, TSHZ3, ANPEP, TIMM29, DLX1, MERTK, RNF128, CHCHD3, SYDE1, MAS1L, BDKRB1, C1QL4, PRIMPOL, PSD4, FGR, COX5A,
GDF7, CRY2, TRIP11, MCM2, MAPK12, ZCCHC2, SETDB2, FAM149B1, APOF, CYP4V2, CIDEB, OPCML, TMED10, PNPT1, ZNF284, CSRNP1, DEFB124, POLR3B, BTC, IGFLR1, XRRA1, PLAT, SMC3, PLCXD2, MINDY2,
GBP4, LTBP1, SLC11A1, SHB, SCN1B, SF3B2, RCOR1, MMP13, SLC12A2, LHFPL5, ENDOD1, HELZ2, STIM1, CPA3, SBNO1, NDUFA8, PREX2, GORASP2, CAPN14, VSIR, KIAA0930, PALM3, GNL3L, KRT14, KBTBD8,
PAQR9, CAVIN3, APEH, NR1I2, ZNF782, BRD10, TMED2, CH25H, MDK, METTL1, CD7, ZFP64, RMI2, TUBB3, DENND6A, MAPK1, CACNA1A, MED8, C16orf54, EIF2AK1, ESPL1, RASD2, NHLRC1, ORM2, NAT1,
HSPE1, CD24, CDC7, RAB6B, HMGB2, LDAF1, DNAJB14, MYL4, UVRAG, DOP1A, GLOD4, TFCP2, GRB2, NAT10, SH3D19, BANP, PSKH1, FEZ2, OSTF1, GPD2, TACR2, SLC25A40, GFER, ZNF121, CEP192,
LUZP2, EPRS1, NUDCD1, ETV7, LIM2, POFUT3, WAC, DNAJC10, SIRT1, NME9, TFDP2, TACC3, BMS1, MANEAL, MTRFR, MTPN, ZC3HAV1, DYNLL1, GPR160, C17orf107, CIART, APOBEC3A, CNTNAP5, PHYH, MTMR14,
COMMD3, ATP1A4, COL25A1, SIDT1, EVI2A, NDUFS2, ANKRD36C, ATP6V1E1, NEK5, PAFAH2, KCNB2, TRPM6, TOGARAM1, IL17D, TOPORS, PTGES3L, CALML5, HBP1, HOXB13, SUN1, PODXL, FBXL5, DAPK3, BTBD8, MCF2L2,
TBC1D14, CALB1, CXCL8, CLPTM1, NAP1L5, MPV17, B4GAT1, C11orf65, ZFHX3, ATP5F1A, TRMT61B, PTPN1, RAB29, CD80, CNN3, CHST6, SBF1, SMTN, GATA2, GPAA1, OARD1, DTWD1, TRIT1, CFAP69, ENTPD6,
TXNL1, UBXN10, CETN1, LIN37, LPXN, DBI, MAP2K6, CAVIN1, BHLHE23, NEK6, INPP5D, GPR19, RBM8A, MYPN, ZNF385D, MFSD12, CCDC117, CAPNS1, ZNF624, KIN, MICU2, RAB34, AIF1, ARHGAP4, BRIP1,
RPP21, GIPC2, ZFYVE21, SLC5A11, GTF2E2, TULP2, ERN1, SEPTIN5, ZNF432, PI4K2A, TMEM50A, C2CD2, EBPL, MMP20, BAD, ZNF534, DRC12, CDK12, AMACR, THAP10, STK16, LRRC36, RP2, FBXO42, BOD1,
C19orf25, GNA12, MEX3A, PTPN18, TRGV2, NOTCH3, MED6, ZFAND2B, ICMT, FKBP1A, ATG12, SPRYD3, CCNA2, MKNK2, FAM171A1, DDX39B, SEC16A, PABPC1L, HCST, MAML2, GDF11, KISS1R, DUSP8, UBE2W, CYYR1,
HAPLN4, LHFPL2, TRIM26, DNAJC9, FKBP3, TTYH2, FAM110B, UQCC6, SLFN5, HOXA9, HMOX2, TACR1, ATP6V1C1, XKR6, MS4A13, ZNF436, BLCAP, GNPDA1, MARCKS, ADGRG1, NCALD, BNC2, TOR1AIP2, C8orf48, VSIG8,
PCDHA13, DPF2, RBFA, ELSPBP1, EAPP, MAPRE2, KRT13, TMEM265, PHKG2, PDE4D, C17orf75, HBD, TMEM129, COMMD5, ACIN1, CPNE2, CEPT1, COL4A6, ZNF57, CTCF, CARM1, SPIN1, PDE6B, PYGO1, INMT-MINDY4,
ZNF589, KNL1, QSOX2, MCM8, NOTCH2, PI4KB, STAR, PKN1, CARF, BPGM, DDR2, MECP2, ACHE, C20orf141, NPPC, TMC7, RPL41, GID4, CNOT6L, MAN2B1, FKBP10, VASH1, TPMT, C4orf33, POC1B-GALNT4,
DEPDC7, PHKA1, NBEAL1, NT5E, PTGS2, ZNF480, DLGAP5, HPRT1, HOXB7, TEX2, VSIG1, POLR2E, CATSPERQ, GC, GALR3, STING1, HLA-C, TMEM222, NYNRIN, DHFR, TCEANC, FH, PDSS1, ACAT1, SLAMF1,
SPIN3, MCPH1, SENP3, PHF24, DDX46, ARMCX5, C14orf132, PCGF2, CWF19L1, RPL14, ACSF2, UCK2, LRP5L, MSANTD4, VDAC2, FZD5, GDF15, KCNA6, MXI1, SENP2, RB1CC1, MAPK10, KCNQ4, CHRNB4, PCNX3,
FABP5, TEKT2, TNFRSF10A, TTC8, ANKRD26, KRTAP2-4, CYP4F2, SSTR2, GPR21, NEK8, WNT5B, BLMH, HOXC9, ARL6IP5, KIFC1, ZNF566, BCL2L12, CYTH4, GPS2, WDR76, STK32B, FDX1, EZH1, S100PBP, CCDC60,
CLEC17A, SERPINE1, FLI1, NUBPL, PET117, PSMD6, NGLY1, IGFBP7, TYW2, WDR97, RPRD2, IL23R, TRAM2, ICAM1, MGST1, BCAR1, GLO1, AOC2, DBX2, INSM1, TTC23, GRINA, ANKRD17, VWDE, PC,
CAV2, PRDM9, GTF3A, GDF10, MAFF, UBALD2, GLIS2, VPS13B, USP9X, YWHAE, CALM2, IHH, TRIM4, ECHS1, TMEM79, LOC112694756, IGKJ1, LMBRD1, PVR, PHTF2, F2RL1, SPOCK1, PIGN, TMEM59L, KCTD16,
DACT3, PUDP, PRODH2, WDFY2, TMEM11

Transcription factor: ELF1 (E74 like ETS transcription factor 1)
